Set: RD-ES
Species: Homo sapiens
Database: Enrichr library DepMap WG CRISPR Screens Broad CellLines 2019
Set type: genes whose CRISPR knockout reduces the fitness of a cancer cell line
Resource: https://depmap.org/

Genes (338):
ABCG1, ABT1, ACLY, ADAT3, ADNP, AGBL4, AHCYL1, ALKBH5, ANKRD17, ARF1, ARID3C, ARPC2, ASH1L, ATF1, ATP13A1, ATP5MC1, ATP5MGL, BACC1, BAZ1A, BBLN, BCCIP, BCL2L2, BCL9L, BRPF1, BTAF1,
BTF3, C17orf58, CAB39, CASTOR3P, CCDC137, CCDC30, CCDC43, CCDC78, CCDC85B, CCNC, CCNF, CDIN1, CDK2AP2, CDK4, CDK5RAP2, CDKL2, CDRT15P3, CELF1, CENPP, CEP152, CEP55, CEP68, CEP97, CHD1, CHD8,
CHLSN, CHTOP, CIT, CITED2, CLK2, COA5, COPS9, COX10, COX11, COXFA4, CPAP, CPD, CSNK2A3, CTAGE9, CTDNEP1, CTU1, CWC25, CYFIP1, DAZAP1, DCAF6, DDX39B, DENND4A, DERL2, DFFB, DGCR8,
DHX38, DLST, DMRTA2, DNAJA1, DNM1, DNMT1, DPH1, DPH2, DPH5, DPH7, DPPA2, DPPA3, DPPA5, DPY30, DROSHA, EAPP, EGLN2, EHMT1, EIF3J, EIF4EBP1, ELOA, ELP4, EMC2, EMC6, ENSA,
EP300, EPC2, ETV6, EXOC2, EXTL2, FAM219A, FBXO11, FIS1, FLI1, FLII, FMO1, FPGS, FURIN, GATA3, GEMIN2, GLIPR1L1, GLRX3, GOLGA6L6, GPATCH1, GPX2, GTF2H2, GTF3C3, H2AC14, H2BC10, H2BC15,
H2BC18, H2BC21, H2BC3, HAAO, HES5, HIF1AN, HOXA3, HOXC6, HS6ST1, HSD11B1L, HSD17B11, HSP90AB1, IFNLR1, IFT57, IGF1R, IGF2BP1, IL22RA1, INHBE, INTS12, IPO5, IRS2, JMY, KAT2A, KBTBD2, KCNA10,
KDM4A, KLHDC8A, KNTC1, KRT17, KRT6A, KRT79, LARP1, LARP4, LCE1E, LCE3A, LCN10, LENG1, LIAS, LIG1, LIN52, LIN54, LYRM2, MAPKAP1, MARCHF5, MARCHF9, MATR3, MBD6, MDC1, ME2, MED13L,
MED15, MED27, MED31, MEPE, MICOS13, MIEN1, MIMS1, MINDY2, MLLT3, MLX, MMP17, MRPL23, MRPL24, MT2A, MTRFR, MTRNR2L1, MYF5, MYO18A, MYT1L, MZF1, MZT2A, NAGLU, NCOA4, NDUFB3, NDUFB9,
NDUFS8, NEK6, NFE2, NIPBL, NRBF2, NRDC, OGDH, OGFOD1, OPA1, OR1E2, OR2A1, OR2A4, OR4N4, OR8A1, OTX1, OVOL2, PAICS, PALM, PCED1B, PCM1, PDCL, PEF1, PGLS, PGPEP1, PHC1,
PI4KB, PIGO, PIK3CA, POLE3, PPME1, PRODH, PSAT1, PSME2, PUM1, RAC3, RAD1, RANBP1, RBIS, RBM4, REXO2, RFC1, RFFL, RHEB, RHOA, RHOF, RND1, RNF103, RPIA, RPL13A, RPL35A,
RPS10, RPUSD3, S100A11, SAR1A, SCO1, SCRN2, SETX, SGPP1, SHMT2, SIVA1, SLBP, SLC16A5, SLC2A1, SLC35G6, SLC4A1AP, SLC4A5, SLX9, SMAGP, SMARCA5, SMG8, SMUG1, SNRPA, SOS1, SP1, SP7,
SPDYE1, SRD5A3, SRRD, STAG1, STN1, SUPT20H, TADA1, TADA2B, TAF13, TAF4, TAF5L, TBC1D28, TBP, TDP2, TEAD4, TESK1, THAP3, TIPRL, TMED10, TMEM240, TMEM97, TOX4, TPM4, TRIM28, TRIM37,
TRIM8, TRMT10C, TTC14, TTC22, TUBA1A, TUBG2, TWF1, UBALD2, UBE2C, UBE2J2, UBE2O, UBE2S, UPF3A, UPK2, UQCR10, USP17L5, USP53, VPS37C, WBP1L, WDR48, WDR83, WDR83OS, WHAMM, XRCC1, XRCC4,
YAF2, YWHAZ, ZBTB39, ZDHHC16, ZEB2, ZNF133, ZNF174, ZNF24, ZNF254, ZNF383, ZNF506, ZNF658, ZNHIT1
